Phenotype: Elbow hypertrichosis
Species: Homo sapiens
Database: Human Phenotype Ontology gene annotations
Description: Excessive, increased hair growth located in the elbow region.
Identifier: HP:0004780
Synonyms: Hairy elbow; Hairy elbow syndrome; Hypertrichosis cubiti; Pilosity of elbow
Parent terms: is a Hypertrichosis

Genes with this phenotype in their diseases (3):
- KMT2A (lysine methyltransferase 2A): Wiedemann-Steiner syndrome (OMIM:605130, 10/12)
- PGM2L1 (phosphoglucomutase 2 like 1): neurodevelopmental disorder with hypotonia, dysmorphic facies, and skin abnormalities (OMIM:620191, 1/4)
- MAU2 (MAU2 sister chromatid cohesion factor): Cornelia de Lange syndrome 7 (OMIM:621570, 2/6)
